Tricuspid Valve Insufficiency
Homo sapiens, Enrichr library GeDiPNet 2023

Set type: genes associated with a disease
Resource: http://gedipnet.bicnirrh.res.in/

Genes (30):
PRKAR1A, FBN1, DVL3, PLD1, FLNA, PTPN11, NCAPG2, CLIC2, CNTNAP2, DNMT3A, NDE1, HEPHL1, TAB2, ATP6V1E1, COX7B, NRXN1, NONO, ALPK3, NDUFB11, SDHD, HADHA, ATRX, RAD21, HADHB, CHST3,
MYH11, SLC25A24, DAXX, HCCS, DLL4
